# Rabies (Disorder)

Organism: Homo sapiens
Source: Harmonizome dataset DisGeNET Gene-Disease Associations
Set type: disease
Association: gene-disease associations curated from genetic association studies
Measurement: genetic association by data aggregation from genome-wide association and other genetic association studies

Genes (113):
- NEDD4 (NEDD4 E3 ubiquitin protein ligase)
- HPSE (heparanase)
- IFNA13 (interferon alpha 13)
- FN1 (fibronectin 1)
- EPHA3 (EPH receptor A3)
- EGFLAM (EGF like, fibronectin type III and laminin G domains)
- SARS2 (seryl-tRNA synthetase 2, mitochondrial)
- MOG (myelin oligodendrocyte glycoprotein)
- DUSP5 (dual specificity phosphatase 5)
- EPHB6 (EPH receptor B6)
- PIK3R1 (phosphoinositide-3-kinase regulatory subunit 1)
- PCBP2 (poly(rC) binding protein 2)
- PAEP (progestagen associated endometrial protein)
- SARS1 (seryl-tRNA synthetase 1)
- IFIT2 (interferon induced protein with tetratricopeptide repeats 2)
- NGFR (nerve growth factor receptor)
- CASP2 (caspase 2)
- HDAC6 (histone deacetylase 6)
- RAB7A (RAB7A, member RAS oncogene family)
- MECP2 (methyl-CpG binding protein 2)
- RAB7B (RAB7B, member RAS oncogene family)
- CHRNA4 (cholinergic receptor nicotinic alpha 4 subunit)
- HSPA8 (heat shock protein family A (Hsp70) member 8)
- DNLZ (DNL-type zinc finger)
- NTS (neurotensin)
- ISG15 (ISG15 ubiquitin like modifier)
- IL5 (interleukin 5)
- TNFSF13 (TNF superfamily member 13)
- UBA7 (ubiquitin like modifier activating enzyme 7)
- MAPK3 (mitogen-activated protein kinase 3)
- PPP1R13B (protein phosphatase 1 regulatory subunit 13B)
- SOAT1 (sterol O-acyltransferase 1)
- LOC105371045
- FUT2 (fucosyltransferase 2 (H blood group))
- NEFH (neurofilament heavy chain)
- RECQL4 (RecQ like helicase 4)
- ERVW-1 (endogenous retrovirus group W member 1, envelope)
- ANGPT2 (angiopoietin 2)
- SGSM3 (small G protein signaling modulator 3)
- AKT1 (AKT serine/threonine kinase 1)
- CBLL2 (Cbl proto-oncogene like 2)
- STAT1 (signal transducer and activator of transcription 1)
- ARHGEF7 (Rho guanine nucleotide exchange factor 7)
- HMGB1 (high mobility group box 1)
- PPP1R12C (protein phosphatase 1 regulatory subunit 12C)
- LSAMP (limbic system associated membrane protein)
- PIK3CA (phosphatidylinositol-4,5-bisphosphate 3-kinase catalytic subunit alpha)
- PIK3R2 (phosphoinositide-3-kinase regulatory subunit 2)
- PIK3CD (phosphatidylinositol-4,5-bisphosphate 3-kinase catalytic subunit delta)
- TCEA1 (transcription elongation factor A1)
- CBFA2T2 (CBFA2/RUNX1 partner transcriptional co-repressor 2)
- IFNA1 (interferon alpha 1)
- GRM2 (glutamate metabotropic receptor 2)
- CH25H (cholesterol 25-hydroxylase)
- OCA2 (OCA2 melanosomal transmembrane protein)
- UBE2B (ubiquitin conjugating enzyme E2 B)
- STAT3 (signal transducer and activator of transcription 3)
- ICAM1 (intercellular adhesion molecule 1)
- LAMP3 (lysosome associated membrane protein 3)
- MYOM2 (myomesin 2)
- CYP1A2 (cytochrome P450 family 1 subfamily A member 2)
- GAS1 (growth arrest specific 1)
- PTPN22 (protein tyrosine phosphatase non-receptor type 22)
- IGF1 (insulin like growth factor 1)
- MALT1 (MALT1 paracaspase)
- ALB (albumin)
- DCD (dermcidin)
- PIK3CG (phosphatidylinositol-4,5-bisphosphate 3-kinase catalytic subunit gamma)
- CYP2D6 (cytochrome P450 family 2 subfamily D member 6 (gene/pseudogene))
- PIP5K1C (phosphatidylinositol-4-phosphate 5-kinase type 1 gamma)
- MTM1 (myotubularin 1)
- IL1A (interleukin 1 alpha)
- CCL5 (C-C motif chemokine ligand 5)
- PRKN (parkin RBR E3 ubiquitin protein ligase)
- ESR1 (estrogen receptor 1)
- RSAD2 (radical S-adenosyl methionine domain containing 2)
- IFNB1 (interferon beta 1)
- IRF3 (interferon regulatory factor 3)
- ERAL1 (Era like 12S mitochondrial rRNA chaperone 1)
- IL7 (interleukin 7)
- TNFSF13B (TNF superfamily member 13b)
- VPS51 (VPS51 subunit of GARP complex)
- MYC (MYC proto-oncogene, bHLH transcription factor)
- TNIP2 (TNFAIP3 interacting protein 2)
- TFPT (TCF3 fusion partner)
- CYP2C9 (cytochrome P450 family 2 subfamily C member 9)
- CYP3A4 (cytochrome P450 family 3 subfamily A member 4)
- LAMP1 (lysosome associated membrane protein 1)
- GFAP (glial fibrillary acidic protein)
- RAB5A (RAB5A, member RAS oncogene family)
- TLR3 (toll like receptor 3)
- MUL1 (mitochondrial E3 ubiquitin protein ligase 1)
- RNGTT (RNA guanylyltransferase and 5'-phosphatase)
- AGFG1 (ArfGAP with FG repeats 1)
- ITGB1 (integrin subunit beta 1)
- SAGE1 (sarcoma antigen 1)
- POU3F4 (POU class 3 homeobox 4)
- TNF (tumor necrosis factor)
- MAP2K7 (mitogen-activated protein kinase kinase 7)
- IL6 (interleukin 6)
- SLC26A3 (solute carrier family 26 member 3)
- PIK3CB (phosphatidylinositol-4,5-bisphosphate 3-kinase catalytic subunit beta)
- CXCL10 (C-X-C motif chemokine ligand 10)
- PREP (prolyl endopeptidase)
- KPNA4 (karyopherin subunit alpha 4)
- IFNG (interferon gamma)
- CCL21 (C-C motif chemokine ligand 21)
- MAP2 (microtubule associated protein 2)
- MAP3K8 (mitogen-activated protein kinase kinase kinase 8)
- THBS1 (thrombospondin 1)
- CXCL13 (C-X-C motif chemokine ligand 13)
- CSF2 (colony stimulating factor 2)
- ENOSF1 (enolase superfamily member 1)

Link: https://www.disgenet.org/browser/0/1/0/C0034494
